Gene set: JR
Species: Homo sapiens
Database: Enrichr library DepMap WG CRISPR Screens Broad CellLines 2019
Set type: genes whose CRISPR knockout reduces the fitness of a cancer cell line
Resource: https://depmap.org/

Genes (374):
CPD, CBFB, HS6ST1, VPS4A, FOSL2, SLC25A37, DUS1L, KRAS, VPS54, STRA13, NDUFS1, RBX1, NUP50, CDK5RAP2, RPIA, GET4, AMBRA1, RRAD, ZEB1, FKBP1A, ITGAV, SETD5, FLT3LG, TRIT1, SLC12A4,
ARID2, SRD5A3, ITGB5, ENKD1, XYLT2, MYOD1, ITCH, FGF8, XRCC1, DHX38, SPMIP3, DNAAF5, RNF103, KRTAP10-3, EXOC2, GATAD2A, ACTG1, REXO2, PGM5, SETD1B, EOGT, MYOG, DDX19B, GABPB1, EMC6,
MTRNR2L1, UPF3A, PSME2, EHMT1, PSAT1, MRPS28, RAB3IP, FECH, CS, CAPN9, MYCN, MAP3K4, TEPSIN, DNAJA1, MRPL23, COQ5, CTAGE9, ZBTB7A, MRPL46, OXLD1, SLC4A5, SLC38A10, FAM120A2P, EMC2, BCL2L2,
PGBD2, PYCR1, ATP5MG, SLC9A3, MARCHF5, MCRS1, PAICS, SIVA1, CD2BP2, MECR, ASPSCR1, ARHGAP23, WARS2, CERCAM, MAPKAPK2, MTERF4, KAT7, YTHDF2, CREBBP, LUC7L2, ARF1, RASD2, ATXN7L3, PDE12, MED25,
PRP4K, BRD8, BEST3, ABCG1, FRS2, PDCD6IP, RPP25L, FBXL14, SOX8, MTRF1L, APC, MEN1, MIB1, FSCN2, MCAT, SLC35A1, BPTF, MAP2K3, SIMC1, CLK2, CIT, EAF1, ZNG1A, RBFA, RAC3,
GTF2H2, IGF1R, SLC3A2, EPC1, BRAT1, GTF2F1, CENPP, MSL1, FURIN, EPC2, SLC16A3, KRTAP10-9, ZC3H4, CCDC107, DOT1L, ESPN, ABCB10, SLC25A19, TRMT61A, CGB5, CEP55, STT3B, UBQLN1, SLX4, RBM33,
SLC35B2, PLEKHG4B, MYO18A, GADD45G, CARS2, PPME1, CA7, NPIPB6, UBE2Q1, MED24, PPP1R27, COG6, MAPK14, PTP4A2, NDUFAF7, OPA1, FUBP1, H2AC18, B4GALT1, RER1, KMT2A, FANCF, H2BC21, LRRC10, LCE3A,
ZNF506, ZBTB18, EP300, FLII, MBD3, MAP1LC3B, MCRIP1, FDX1, ANKS6, RAP1B, PEF1, PIGH, NOA1, SZRD1, MZF1, NDUFV2, CDC42SE1, GOLGA6L6, KDSR, MOK, COPS9, EXT1, BBLN, TSC22D2, CTBP2,
PRAMEF5, PUM1, TMED10, TESK1, ZNF335, LIMS1, PCGF1, TAF6L, LRRC15, DCAF6, POLG, CCDC137, CDK12, OGDH, FMO1, ATG4B, RPL26L1, TYMS, RBM4, KBTBD2, RNF115, ACSL3, PTAR1, CEP135, CCNC,
LCN8, LYZ, ABT1, CDYL, TADA2B, MED31, COQ7, ANKRD17, DPY30, WDR38, PAQR6, PIP5K1A, FAM219A, TDP2, THRA, MAEA, TIMM17A, TAF5L, PDS5A, PFDN4, H2BC5, ATP5PB, USE1, ERCC4, MEGF10,
RAPGEF1, KIF20A, IRS2, SIRT7, FBXW7, MED15, CYRIA, ANKRD11, NSUN4, PDCL, TBP, GPR68, DCPS, JUN, ZNF658, CAB39, CDCA2, UGT2B11, PLCG1, GON4L, DNM1, NDUFC2, OR1E2, PIK3CA, CCDC43,
KLHDC8A, NDUFC1, OBP2A, CEP152, ERCC1, RANBP10, FGFR4, PTTG1, RBPJ, NXT1, ARHGDIA, LCE1E, MDM2, ELP4, PLEKHN1, SLC25A1, FOXO1, ZEB2, NDUFS8, CIMIP2A, LCN6, RFC1, ACD, TMEM208, PPFIA4,
LRRC45, FASN, HJV, NDUFB7, HDAC2, ZNF835, CDC25B, ST3GAL4, SLC7A1, NFIB, STN1, FAAP100, MRM2, ANKRD52, NBPF15, COXFA4, GIGYF2, HSPA8, ACLY, PAX3, TM9SF2, CPM, ECT2L, B4GALT3, C12orf56,
FIGNL1, PAXIP1, EED, HNRNPCL1, ATP5PF, TAF12, DIDO1, ATP2C1, LFNG, BRIP1, ATP5PD, ASCL5, QKI, FOXRED1, GPATCH1, KRTAP21-1, NF2, LLPH, DLL1, RNASEH2A, LMTK1, CRAMP1, C16orf86, KCTD10, BET1,
EIF4E2, OXSM, TADA1, RUNX2, TRIM61, FCHO2, TMEM240, PDK1, SLC39A10, GTF3C3, ASB6, TUBD1, NDUFB3, CDS2, MRPL24, IFNA13, TCF12, MRPL48, CYFIP1, TIMMDC1, H1-4, RAB10, SLC30A9, SLC35E3
